D-ribulose-phosphate 3-epimerase activity
Schizosaccharomyces pombe, Gene Ontology annotations

Catalysis of the reaction: D-ribulose 5-phosphate = D-xylulose 5-phosphate.

Identifier: GO:0004750
Parent terms: is a racemase and epimerase activity, acting on carbohydrates and derivatives
Aspect: molecular function
Evidence codes: EXP inferred from experiment; IBA biological aspect of ancestor; IEA electronic annotation; ISS sequence or structural similarity

Genes annotated directly (1):
- rpe1 (ribulose phosphate 3-epimerase): enables, EXP (part of pentose-phosphate shunt, non-oxidative branch) PMID:9872416; IEA; ISS; IBA
